response to UV-A
Caenorhabditis elegans, Gene Ontology annotations

Any process that results in a change in state or activity of a cell or an organism (in terms of movement, secretion, enzyme production, gene expression, etc.) as a result of a UV-A radiation stimulus. UV-A radiation (UV-A light) spans the wavelengths 315 to 400 nm.

Identifier: GO:0070141
Synonyms: response to UV-A light stimulus; response to UV-A radiation stimulus; response to UVA light stimulus; response to UVA radiation stimulus
Parent terms: is a response to UV
Aspect: biological process
Evidence codes: IDA direct assay; IMP mutant phenotype

Genes annotated directly (1):
- lite-1 (High-energy light unresponsive protein 1): involved in, IMP PMID:20436480; IDA PMID:27863243
